STK11
Homo sapiens, miEAA, NPInter mature

microRNAs (40):
hsa-miR-1249-3p, hsa-miR-519d-3p, hsa-miR-520e-3p, hsa-miR-326, hsa-miR-18b-5p, hsa-miR-302e, hsa-miR-454-3p, hsa-miR-302d-3p, hsa-miR-18a-3p, hsa-miR-296-3p, hsa-miR-339-5p, hsa-miR-4295, hsa-miR-3129-5p, hsa-miR-199a-5p, hsa-miR-129-2-3p, hsa-miR-130a-3p, hsa-miR-199b-5p, hsa-miR-301b-3p, hsa-miR-129-5p, hsa-miR-106a-3p, hsa-miR-3666, hsa-miR-744-3p, hsa-miR-106b-3p, hsa-miR-532-3p, hsa-miR-5590-3p,
hsa-miR-520b-3p, hsa-miR-20b-3p, hsa-miR-93-3p, hsa-miR-214-5p, hsa-miR-520c-3p, hsa-miR-302b-3p, hsa-miR-526b-3p, hsa-miR-520a-5p, hsa-miR-520d-5p, hsa-miR-373-3p, hsa-miR-301a-3p, hsa-miR-302a-3p, hsa-miR-142-3p, hsa-miR-130b-3p, hsa-miR-372-3p
